Organism: Drosophila melanogaster
Source: Gene Ontology annotations
Aspect: molecular function
Evidence codes: IBA biological aspect of ancestor; IDA direct assay; IEA electronic annotation

Genes annotated directly (1):
- shop (shopper): enables, IDA (occurs in mitochondrial intermembrane space; part of intracellular sulfate ion homeostasis) PMID:30158546; IEA; IBA

GO term: sulfite oxidase activity
Catalysis of the reaction: H2O + O2 + sulfite = H2O2 + H+ + sulfate.
Identifier: GO:0008482
Synonyms: sulphite oxidase activity
Parent terms: is a oxidoreductase activity, acting on a sulfur group of donors, oxygen as acceptor
